Organism: Homo sapiens
Source: Enrichr library Reactome 2022
Set type: genes taking part in a curated pathway
Resource: https://reactome.org/download-data

Genes (25):
- NFKB1 (nuclear factor kappa B subunit 1)
- NLRP3 (NLR family pyrin domain containing 3)
- IL1B (interleukin 1 beta)
- CASP1 (caspase 1)
- GSDMD (gasdermin D)
- P2RX7 (purinergic receptor P2X 7)
- TXNIP (thioredoxin interacting protein)
- SUGT1 (SGT1 assembly cochaperone of MIS12 kinetochore complex)
- PSTPIP1 (proline-serine-threonine phosphatase interacting protein 1)
- TXN2 (thioredoxin 2)
- ENTPD5 (ectonucleoside triphosphate diphosphohydrolase 5)
- IL1A (interleukin 1 alpha)
- IL18 (interleukin 18)
- RELA (RELA proto-oncogene, NF-kB subunit)
- HMOX1 (heme oxygenase 1)
- NT5E (5'-nucleotidase ecto)
- HSP90AB1 (heat shock protein 90 alpha family class B member 1)
- C3 (complement C3)
- NFKB2 (nuclear factor kappa B subunit 2)
- CTSG (cathepsin G)
- PYCARD (PYD and CARD domain containing)
- P2RX4 (purinergic receptor P2X 4)
- C3AR1 (complement C3a receptor 1)
- ENTPD1 (ectonucleoside triphosphate diphosphohydrolase 1)
- MEFV (MEFV innate immunity regulator, pyrin)

Set: Cell Recruitment (Pro-Inflammatory Response) R-HSA-9664424
